# nuclear speck organization

Organism: Drosophila melanogaster
Source: Gene Ontology annotations
Aspect: biological process
Evidence codes: IMP mutant phenotype

A process that is carried out at the cellular level which results in the assembly, arrangement of constituent parts, or disassembly of nuclear specks, a class of nuclear body in which splicing factors are localized.

Genes annotated directly (2):
- Iswi (Imitation SWI): involved in, IMP PMID:21637796
- lncRNA:Hsromega (Heat shock RNA omega): involved in, IMP PMID:10984439

Identifier: GO:0035063
Synonyms: nuclear speck organisation; nuclear speckle organization
Parent terms: is a nuclear body organization
